KBTBD12 (Homo sapiens): relations recorded in curated interaction databases

KBTBD12 interacts with CRYAA (BioGRID) [PMID 24453475].